muscle cell migration (GO:0014812)
Mus musculus, miEAA, GO Annotations indirect mature

microRNAs (6):
- mmu-miR-1199-5p
- mmu-miR-539-5p
- mmu-miR-34b-5p
- mmu-miR-706
- mmu-miR-340-5p
- mmu-miR-148a-3p
